Organism: Mus musculus
Source: Alliance of Genome Resources curated wild-type expression
Aspect: anatomical structure

Genes expressed here (6):
- Htra1 (HtrA serine peptidase 1): (TS12, immunohistochemistry) PMID:15557215
- Lhx2 (LIM homeobox protein 2): (TS13, RNA in situ) PMID:19146846; (TS12, RNA in situ) PMID:19146846
- Pax6 (paired box 6): (TS13, RNA in situ) PMID:19146846
- Rax: (TS13, RNA in situ) PMID:19146846
- Six3 (sine oculis-related homeobox 3): (TS13, RNA in situ) PMID:19146846
- Six6 (sine oculis-related homeobox 6): (TS14, RNA in situ) PMID:19146846

Further genes annotated to more specific terms (11):
- Fgf8 (fibroblast growth factor 8)
- Gpc1 (glypican 1)
- Mitf (melanogenesis associated transcription factor)
- Hoxc9 (homeobox C9)
- Aldh1a1 (aldehyde dehydrogenase family 1, subfamily A1)
- Adgrv1 (adhesion G protein-coupled receptor V1)
- Arhgef25 (Rho guanine nucleotide exchange factor 25)
- Sox3 (SRY (sex determining region Y)-box 3)
- Cyp26a1 (cytochrome P450, family 26, subfamily a, polypeptide 1)
- Sfrp1 (secreted frizzled-related protein 1)
- Bmp7 (bone morphogenetic protein 7)

Structure: eye neural ectoderm
Identifier: EMAPA:35989
Parent terms: is a neural ectoderm; part of eye
Child terms with annotated genes: optic sulcus neural ectoderm (5); optic pit neural ectoderm (3); optic vesicle neural ectoderm (10)
